barrier septum
Homo sapiens, Harmonizome dataset COMPARTMENTS Text-mining Protein Localization Evidence Scores

A septum which spans a cell and does not allow exchange of organelles or cytoplasm between compartments. (Gene Ontology, GO_0000935)

Set type: cellular component
Association: protein-cellular component associations from automated text-mining of biomedical literature
Measurement: association by text-mining

Genes (7):
MAT2A, MAT1A, COX5A, NDUFAB1, LYZ, NOTCH1, CAT
